negative regulation of calcium-mediated signaling
Mus musculus, Gene Ontology annotations

Any process that stops, prevents, or reduces the frequency, rate or extent of calcium-mediated signaling.

Identifier: GO:0050849
Synonyms: down regulation of calcium-mediated signaling; down-regulation of calcium-mediated signaling; downregulation of calcium-mediated signaling; negative regulation of calcium-mediated signalling
Parent terms: is a regulation of calcium-mediated signaling; is a negative regulation of intracellular signal transduction
Regulates: negatively regulates calcium-mediated signaling
Child terms with annotated genes: negative regulation of calcineurin-mediated signaling (16); negative regulation of CAMKK-AMPK signaling cascade (1)
Aspect: biological process
Evidence codes: IDA direct assay; IEA electronic annotation; IGI genetic interaction; ISO sequence orthology

Genes annotated directly (7):
- Fkbp1b (FK506 binding protein 1b): involved in, IEA; ISO
- Inpp5a (inositol polyphosphate-5-phosphatase A): involved in, IEA; ISO
- Cd22 (CD22 antigen): involved in, IGI with Siglecg (occurs in B-2 B cell; occurs in spleen; occurs in B-1a B cell; occurs in peritoneal cavity) PMID:20200274
- Itpr1 (inositol 1,4,5-trisphosphate receptor 1): involved in, IEA
- Slc24a4 (solute carrier family 24 (sodium/potassium/calcium exchanger), member 4): involved in, IDA PMID:33199372
- Siglecg (sialic acid binding Ig-like lectin G): involved in, IGI with Cd22 (occurs in B-2 B cell; occurs in spleen; occurs in B-1a B cell; occurs in peritoneal cavity) PMID:20200274
- Sla2 (Src-like-adaptor 2): involved in, IEA; ISO

Further genes annotated to more specific terms (17):
- Actn3 (actinin alpha 3)
- Atp2b4 (ATPase, Ca++ transporting, plasma membrane 4)
- Chp1 (calcineurin-like EF hand protein 1)
- Cmya5 (cardiomyopathy associated 5)
- Dyrk2 (dual-specificity tyrosine phosphorylation regulated kinase 2)
- Egln1 (egl-9 family hypoxia-inducible factor 1)
- Fhl2 (four and a half LIM domains 2)
- Gsk3b (glycogen synthase kinase 3 beta)
- Homer2 (homer scaffolding protein 2)
- Homer3 (homer scaffolding protein 3)
- Mapk7 (mitogen-activated protein kinase 7)
- Mtor (mechanistic target of rapamycin kinase)
- Myoz1 (myozenin 1)
- Myoz2 (myozenin 2)
- Prnp (prion protein)
- Rcan1 (regulator of calcineurin 1)
- Tbc1d10c (TBC1 domain family, member 10c)
